Organism: Mus musculus
Source: miEAA, miRBase Seed family mature

microRNAs (1):
mmu-miR-8100

microRNA set: GGAGGAA
